GO term: tRNA(Phe) (7-(3-amino-3-carboxypropyl)wyosine37-C2)-hydroxylase activity
Species: Xenopus laevis
Database: Gene Ontology annotations
Description: Catalysis of the reaction: 2-oxoglutarate + O2 + 7-[(3S)-(3-amino-3-carboxypropyl)]-wyosine37 in tRNAPhe = succinate + carbon dioxide + 7-(2-hydroxy-3-amino-3-carboxypropyl)-wyosine37 in tRNAPhe.
Identifier: GO:0102524
Synonyms: tRNAPhe (7-(3-amino-3-carboxypropyl)wyosine37-C2)-hydroxylase activity
Parent terms: is a 2-oxoglutarate-dependent dioxygenase activity; is a catalytic activity, acting on a tRNA
Aspect: molecular function
Evidence codes: IEA electronic annotation

Genes annotated directly (1):
- tyw5.L (tRNA-yW synthesizing protein 5 L homeolog): enables, IEA
